Organism: Saccharomyces cerevisiae
Source: YeastEnrichr library GO Molecular Function 2018
Set type: genes annotated to a Gene Ontology molecular function

Genes (10):
- DIS3 (exosome catalytic subunit DIS3)
- DOM34 (ribosome dissociation factor DOM34)
- IRE1 (bifunctional endoribonuclease/protein kinase IRE1)
- NGL2 (RNA exonuclease)
- NOB1 (rRNA-binding endoribonuclease)
- RCL1 (rRNA-processing endoribonuclease)
- RNY1 (ribonuclease T2)
- SWT1 (mRNA-processing endoribonuclease)
- YPR170W-B (uncharacterized protein)
- YSH1 (cleavage polyadenylation factor subunit YSH1)

Gene list: endoribonuclease activity (GO:0004521)
